phenotypic switching
Rattus norvegicus, Gene Ontology annotations

A reversible switch of a cell from one cell type or form to another, at a frequency above the expected frequency for somatic mutations. Phenotypic switching involves changes in cell morphology and altered gene expression patterns. For example, Candida albicans switches from white cells to opaque cells for sexual mating. Phenotypic switching also occurs in multicellular organisms; smooth muscle cells (SMCs) exhibit phenotypic transitions to allow rapid adaption to fluctuating environmental cues.

Identifier: GO:0036166
Parent terms: is a cellular process
Child terms with annotated genes: reversible differentiation (2)
Aspect: biological process
Evidence codes: IDA direct assay; IMP mutant phenotype; ISO sequence orthology

Genes annotated directly (3):
- Mir145 (microRNA 145): involved in, IMP PMID:19542014
- Ehmt2 (euchromatic histone lysine methyltransferase 2): acts upstream of or within, ISO
- Mir21 (microRNA 21): involved in, IDA (occurs in epicardium of ventricle) PMID:23441172; ISO

Further genes annotated to more specific terms (2):
Mir1, Mir1a-1
